dihydropyrimidine dehydrogenase (NADP+) activity
Rattus norvegicus, Gene Ontology annotations

Catalysis of the reaction: 5,6-dihydrouracil + NADP+ = uracil + NADPH + H+.

Identifier: GO:0017113
Synonyms: dihydropyrimidine dehydrogenase activity
Parent terms: is a oxidoreductase activity, acting on the CH-CH group of donors, NAD or NADP as acceptor
Aspect: molecular function
Evidence codes: IBA biological aspect of ancestor; IDA direct assay; IEA electronic annotation; ISO sequence orthology; ISS sequence or structural similarity

Genes annotated directly (1):
- Dpyd (dihydropyrimidine dehydrogenase): enables, IDA PMID:1544906; IDA PMID:7626590; IDA PMID:8373446; IEA; 3 more
